decreased vegetative cell population growth (part 3 of 4)
Schizosaccharomyces pombe, PomBase single-locus phenotype annotations

A cell population phenotype in which the growth of a population of cells is decreased relative to normal in the vegetative growth phase of the life cycle. Decreased growth may reflect a reduced growth rate (i.e. slower growth), growth that occurs to a lesser extent than normal, or both.

Identifier: FYPO:0001355
Synonyms: reduced vegetative cell population growth
Parent terms: is a decreased cell population growth; is a abnormal vegetative cell population growth; is a viable vegetative cell population
Child terms with annotated genes: decreased cell population growth at low temperature (463); decreased cell population growth at high temperature (430); decreased cell population growth on ammonia nitrogen source (15); decreased cell population growth on proline nitrogen source (499); decreased cell population growth on galactose carbon source (453); decreased cell population growth on glycerol/ethanol carbon source (27); decreased cell population growth on glycerol carbon source (688); decreased cell population growth on raffinose carbon source (2); decreased cell population growth on sucrose carbon source (409); decreased cell population growth on trehalose carbon source (1); decreased cell population growth on glucose carbon source (265); abolished vegetative cell population growth (217); decreased cell population growth on gluconate carbon source (15); decreased cell population growth on maltose carbon source (397); decreased anaerobic cell population growth (8); decreased cell population growth during glucose starvation (581); decreased cell population growth on non-fermentable carbon source (1); decreased vegetative cell population growth during phosphate starvation (1); progressively decreasing vegetative cell population growth rate (1); progressively decreasing vegetative cell population growth rate followed by return to normal growth rate (1); decreased cell population growth on serine nitrogen source (541); decreased cell population growth on phenylalanine nitrogen source (12); decreased cell population growth on leucine nitrogen source (1); decreased cell population growth on alanine nitrogen source (1); decreased vegetative cell population growth on low glucose (70); decreased cell population growth on arginine nitrogen source (17); decreased cell population growth on cysteine nitrogen source (4); decreased cell population growth on isoleucine nitrogen source (9); decreased cell population growth on methionine nitrogen source (3); decreased cell population growth on glutamate nitrogen source (557); decreased cell population growth on lysine nitrogen source (525); decreased cell population growth on fructose carbon source (134); decreased cell population growth on ethanol carbon source (334); decreased cell population growth on lysine and proline nitrogen source (898); decreased cell population growth on lysine and serine nitrogen source (555); decreased cell population growth on xylose carbon source (348); decreased cell population growth on mannitol carbon source (424); decreased cell population growth on glycerol and galactose carbon source (273); decreased vegetative cell population growth after short incubation in hydroxyurea (3)
Further genes annotated only to more specific terms: 1732

Genes whose perturbation gives this phenotype, continued:
- erg28 (Erg28 protein): erg28delta (deletion, cell growth assay) PMID:37787768
- rpa12: rpa12delta (deletion, cell growth assay) PMID:37787768
- lam2: lam2delta (deletion, cell growth assay) PMID:26689777
- ubx2: ubx2delta (deletion, cell growth assay) PMID:37787768
- slp1: slp1-362 (partial_amino_acid_deletion, Not assayed or wild type, cell growth assay) PMID:36108046
- pos5: pos5delta (deletion, microscopy) PMID:25651869; pos5delta (deletion, cell growth assay) PMID:37787768
- pcn1: pcn1-1 (amino_acid_mutation, Not assayed or wild type, cell growth assay) PMID:8663159; pcn1-1 (amino_acid_mutation, Not assayed or wild type, cell growth assay) PMID:9563836; pcn1-5 (amino_acid_mutation, Not assayed or wild type, cell growth assay) PMID:8663159; 3 more
- bdc1: bdc1delta (deletion, cell growth assay) PMID:37787768
- arb2: arb2delta (deletion, cell growth assay) PMID:18665268; arb2delta (deletion, cell growth assay) PMID:37787768; arb2delta (deletion, cell growth assay) PMID:27053105
- rps1502 (40S ribosomal protein uS19): rps1502delta (deletion, cell growth assay) PMID:34984977
- eta2: eta2delta1759-2859 (partial_nucleotide_deletion, cell growth assay) PMID:34984977
- atp7: atp7delta (deletion, cell growth assay) PMID:37787768
- ymr1: ymr1delta (deletion, cell growth assay) PMID:37787768
- mre11: mre11-D65N (amino_acid_mutation, Not assayed or wild type, cell growth assay) PMID:9826747; mre11delta (deletion, cell growth assay) PMID:21441914; mre11delta (deletion, cell growth assay) PMID:9826747; 8 more
- tra2: tra2-CKO (wild_type, Knockdown, cell growth assay) PMID:31748520
- pvg2: pvg2delta (deletion, cell growth assay) PMID:37787768
- sec65: sec65delta (deletion, cell growth assay) PMID:37787768
- alg11: gmd3- (unknown, Not assayed or wild type, cell growth assay) PMID:11015724
- rna14: rna14-11 (amino_acid_mutation, Not assayed or wild type, cell growth assay) PMID:27350684
- sds23 (protein sds23): sds23delta (deletion, cell growth assay) PMID:37787768; sds23delta (deletion, cell growth assay) PMID:27053105
- set2: set2delta (deletion, Western blot assay) PMID:16087749
- cut14: cut14-L499P (amino_acid_mutation, Not assayed or wild type, cell growth assay) PMID:30914423
- pvg3: pvg3delta (deletion, cell growth assay) PMID:37787768
- cmk1: cmk1delta (deletion, cell growth assay) PMID:15821139
- SPOM_SPCC1494.08C: SPCC1494.08cdelta (deletion, cell growth assay) PMID:34984977
- sck2: sck2delta (deletion, cell growth assay) PMID:34984977
- och1: och1delta (deletion, cell growth assay) PMID:27168121
- SPOM_SPBC557.02C: SPBC557.02cdelta (deletion, cell growth assay) PMID:37787768
- mug178: mug178delta (deletion, cell growth assay) PMID:37787768; mug178delta (deletion, cell growth assay) PMID:18665268
- rpp102: rpp102delta (deletion, cell growth assay) PMID:37787768
- tgs1: tgs1+ (wild_type, Overexpression, cell growth assay) PMID:27388936
- cul3 (cullin 3): cul3delta (deletion, cell growth assay) PMID:9990507
- any1: any1-66 (unknown, Not assayed or wild type, cell growth assay) PMID:23813957
- ypt7 (GTPase Ypt7): ypt7delta (deletion, cell growth assay) PMID:28656962
- ubp9: ubp9delta (deletion, cell growth assay) PMID:26412298
- mms19: mms19delta (deletion, cell growth assay) PMID:18665268
- duo1: duo1delta (deletion, cell growth assay) PMID:37787768; duo1delta (deletion, cell growth assay) PMID:25669599
- coq12 (NADH-dependent flavin oxidoreductase): coq12delta (deletion, cell growth assay) PMID:18665268; coq12delta (deletion, cell growth assay) PMID:37787768; coq12delta (deletion, cell growth assay) PMID:37156397
- mpc2: mpc2delta (deletion, cell growth assay) PMID:25552606
- gms1: gms1delta (deletion, cell growth assay) PMID:22988247
- ync13: ync13delta (deletion, cell growth assay) PMID:30044717
- sus1: sus1delta (deletion, cell growth assay) PMID:37787768
- tps1: tps1delta (deletion, cell growth assay) PMID:37787768
- lam3: lam3delta (deletion, cell growth assay) PMID:27168121
- clg1: clg1delta (deletion, cell growth assay) PMID:34984977
- kgd1: kgd1delta (deletion, cell growth assay) PMID:34984977; kgd1delta (deletion, cell growth assay) PMID:37787768
- mrs2: mrs2delta (deletion, cell growth assay) PMID:18665268
- spf1: spf1delta (deletion, cell growth assay) PMID:27053105
- ppt1: ppt1delta (deletion, cell growth assay) PMID:18665268
- myo52: myo52delta (deletion, microscopy) PMID:25651869
- clp1: clp1delta (deletion, cell growth assay) PMID:37787768
- ssl3: ssl3-29 (unknown, Knockdown, cell growth assay) PMID:31895039
- dbr1: dbr1::leu1+ (disruption, Not assayed or wild type, cell growth assay) PMID:10982890
- cox17: cox17delta (deletion, cell growth assay) PMID:25552606
- mef2: gfm2delta (deletion, cell growth assay) PMID:34984977; gfm2delta (deletion, cell growth assay) PMID:18665268; gfm2delta (deletion, cell growth assay) PMID:37787768
- nse5: nse5delta (deletion, cell growth assay) PMID:25552606; nse5delta (deletion, cell growth assay) PMID:37787768
- rpl4301: rpl4301delta (deletion, cell growth assay) PMID:37787768
- ips1: ips1delta (deletion, cell growth assay) PMID:37787768
- SPOM_SPNCRNA.1460 (ncRNA): SPNCRNA.1460+ (wild_type, Overexpression, cell growth assay) PMID:34984977
- pet117 (Pet117 cytochrome c oxidase assemby protein): pet117delta (deletion, cell growth assay) PMID:25552606
- sua1: sua1delta (deletion, cell growth assay) PMID:18665268
- avt3: avt3delta (deletion, cell growth assay) PMID:25552606
- crp79: crp79delta (deletion, cell growth assay) PMID:37787768
- prp16: prp16-F528S (amino_acid_mutation, Not assayed or wild type, cell growth assay) PMID:30810475; prp16-F528H (amino_acid_mutation, Not assayed or wild type, cell growth assay) PMID:30810475
- rpl2301: rpl2301delta (deletion, cell growth assay) PMID:37787768
- rdp1: rdp1delta (deletion, cell growth assay) PMID:37787768
- ubp14 (ubiquitin hydrolase Ubp14): ubp14delta (deletion, cell growth assay) PMID:37787768
- mug160: mug160+ (wild_type, Knockdown, cell growth assay) PMID:37162093
- caa1: caa1delta (deletion, cell growth assay) PMID:37787768; caa1delta (deletion, cell growth assay) PMID:31641022; caa1-K255R (amino_acid_mutation, Not assayed or wild type, cell growth assay) PMID:31641022
- hal4: hal4delta (deletion, cell growth assay) PMID:15821139; hal4delta (deletion, cell growth assay) PMID:37787768
- tup12: tup12delta (deletion, cell growth assay) PMID:25669599
- dsc1: dsc1delta (deletion, cell growth assay) PMID:37787768
- nfs1: nfs1delta (deletion, cell growth assay) PMID:37787768
- snu1: snu1-U3C (nucleotide_mutation, Not assayed or wild type, cell growth assay) PMID:8665408; snu1-A1C (nucleotide_mutation, Not assayed or wild type, cell growth assay) PMID:8665408; snu1-T8G (nucleotide_mutation, Not assayed or wild type, cell growth assay) PMID:1617727; 2 more
- agn1: agn1delta (deletion, cell growth assay) PMID:37787768
- atf1: atf1delta (deletion, cell growth assay) PMID:37787768
- hos2: hos2+ (wild_type, Overexpression, microscopy) PMID:22559741; hos2delta (deletion, cell growth assay) PMID:16079916
- pho2: pho2delta (deletion, cell growth assay) PMID:37787768
- rpb9: rpb9-75-113 (partial_amino_acid_deletion, Not assayed or wild type, cell growth assay) PMID:33775921; rpb9-1-32 (partial_amino_acid_deletion, Not assayed or wild type, cell growth assay) PMID:33775921; rpb9+ (wild_type, Overexpression, cell growth assay) PMID:33775921; 2 more
- rpl1602: rpl1602delta (deletion, cell growth assay) PMID:37787768
- SPOM_SPAC27E2.01 (glycosyl hydrolase family 13 protein): SPAC27E2.01delta (deletion, cell growth assay) PMID:37787768
- rpa34: rpa34delta (deletion, cell growth assay) PMID:37787768
- rad52: rad52delta (deletion, cell growth assay) PMID:15367656
- SPOM_SPCC1235.17: SPCC1235.17delta (deletion, cell growth assay) PMID:37787768
- hip4: hip4delta (deletion, cell growth assay) PMID:37787768; hip4delta (deletion, cell growth assay) PMID:33511417
- msp1: msp1-P300S (amino_acid_mutation, Not assayed or wild type, cell growth assay) PMID:30658998
- por1 (voltage-dependent anion channel protein): por1delta (deletion, cell growth assay) PMID:18665268
- alp6: alp6-V664F (amino_acid_mutation, Not assayed or wild type, cell growth assay) PMID:35286199
- apn2: apn2delta (deletion, cell growth assay) PMID:37787768
- cdc73: cdc73delta (deletion, cell growth assay) PMID:26518661
- thi4: thi4delta (deletion, cell growth assay) PMID:37787768
- lys7: lys7delta (deletion, cell growth assay) PMID:25552606
- png1: png1delta (deletion, cell growth assay) PMID:37787768
- rpl2702: rpl2702delta (deletion, cell growth assay) PMID:37787768
- nht1 (Ino80 complex HMG box subunit Nht1): nht1delta (deletion, cell growth assay) PMID:18665268
- erf1: erf1-R200A (amino_acid_mutation, Not assayed or wild type, cell growth assay) PMID:19417105; erf1-R189A (amino_acid_mutation, Not assayed or wild type, cell growth assay) PMID:19417105
- img2: img2delta (deletion, cell growth assay) PMID:34984977; img2delta (deletion, cell growth assay) PMID:37787768
- prw1: prw1delta (deletion, cell growth assay) PMID:37787768; prw1delta (deletion, cell growth assay) PMID:17450151
- srr1: srr1delta (deletion, cell growth assay) PMID:37237082; srr1-H148A (amino_acid_mutation, Not assayed or wild type, cell growth assay) PMID:37237082; srr1-W157R (amino_acid_mutation, Not assayed or wild type, cell growth assay) PMID:37237082; 1 more
- ups2: ups2delta (deletion, cell growth assay) PMID:37787768
- ssb1: ssb1-R46E (amino_acid_mutation, Not assayed or wild type, cell growth assay) PMID:37200372
- cuf1: cuf1delta (deletion, cell growth assay) PMID:18665268; cuf1delta (deletion, cell growth assay) PMID:37787768
- SPOM_SPCP20C8.01C: SPCP20C8.01cdelta (deletion, cell growth assay) PMID:37787768
- aly2: aly2delta (deletion, cell growth assay) PMID:37787768
- vma21: vma21delta (deletion, cell growth assay) PMID:25552606
- imp2: imp2-c3 (nucleotide_mutation, Not assayed or wild type, cell growth assay) PMID:41203586; imp2(C) (partial_amino_acid_deletion, Not assayed or wild type, cell growth assay) PMID:26776521
- SPOM_SPNCRNA.31: SPNCRNA.31+ (wild_type, Overexpression, cell growth assay) PMID:34984977
- sre2: sre2delta (deletion, cell growth assay) PMID:37787768
- asf1: asf1-30 (amino_acid_mutation, Not assayed or wild type, cell growth assay) PMID:39878217; asf1-V95R (amino_acid_mutation, Not assayed or wild type, cell growth assay) PMID:39878217; asf1-AID (fusion_or_chimera, Not assayed or wild type, cell growth assay) PMID:39878217; 1 more
- iws1: iws1delta (deletion, cell growth assay) PMID:21844224
- hrp3: hrp3delta (deletion, cell growth assay) PMID:37787768; hrp3delta (deletion, cell growth assay) PMID:15908586
- med20: med20delta (deletion, cell growth assay) PMID:37787768; med20delta (deletion, cell growth assay) PMID:27053105
- mmp2: mmp2delta (deletion, cell growth assay) PMID:18665268
- mob1: mob1-R4 (unknown, Not assayed or wild type, cell growth assay) PMID:20805322
- gem8: gem8+ (wild_type, Knockdown, cell growth assay) PMID:33754639
- mep33: mep33delta (deletion, cell growth assay) PMID:37787768
- cmc4: cmc4delta (deletion, cell growth assay) PMID:37787768
- pet1: pet1delta (deletion, cell growth assay) PMID:37787768
- rps402: rps402delta (deletion, cell growth assay) PMID:37787768
- rei1: rei1delta (deletion, cell growth assay) PMID:37787768
- shf1: shf1delta (deletion, cell growth assay) PMID:38718864
- rip1: rip1delta (deletion, cell growth assay) PMID:18665268; rip1delta (deletion, cell growth assay) PMID:37164017
- siw14: siw14delta (deletion, cell growth assay) PMID:37787768
- plc1: plc1delta (deletion, cell growth assay) PMID:9191269
- rsv1: rsv1delta (deletion, cell growth assay) PMID:37787768
- sde2: sde2(GGNGG) (amino_acid_mutation, Not assayed or wild type, cell growth assay) PMID:28947618; hub1-AAKGG-sde2-C (fusion_or_chimera, Not assayed or wild type, cell growth assay) PMID:28947618; sde2(GGHGG) (amino_acid_mutation, Not assayed or wild type, cell growth assay) PMID:28947618; 25 more
- bgs4 (cell wall and secondary septum 1,6 branched 1,3-beta-glucan synthase catalytic subunit Bgs4): pbr1-6 (amino_acid_mutation, Not assayed or wild type, cell growth assay) PMID:7592316
- SPOM_SPBC887.08: SPBC887.08delta (deletion, cell growth assay) PMID:37787768
- lsd90: lsd90delta (deletion, cell growth assay) PMID:37787768
- mbx2: mbx2delta (deletion, cell growth assay) PMID:15509866
- mug24: mug24delta (deletion, cell growth assay) PMID:21850271
- emi5: sdh5delta (deletion, cell growth assay) PMID:37787768
- rlc1: rlc1delta (deletion, cell growth assay) PMID:37787768; rlc1delta (deletion, cell growth assay) PMID:15743909
- tsp0: tsp0delta (deletion, microscopy) PMID:25651869
- nse3: nse3-Y264A,L265A (amino_acid_mutation, Not assayed or wild type, cell growth assay) PMID:21364888
- alp14: alp14delta (deletion, cell growth assay) PMID:33925026; alp14deltaTOG (partial_amino_acid_deletion, Not assayed or wild type, cell growth assay) PMID:24790093
- SPOM_SPCC794.15: SPCC794.15delta (deletion, cell growth assay) PMID:37787768
- ddr48: ddr48delta (deletion, cell growth assay) PMID:37787768
- thi7: thi7delta (deletion, cell growth assay) PMID:25552606
- rex4: rex4delta (deletion, cell growth assay) PMID:37787768
- vps32: vps32delta (deletion, cell growth assay) PMID:27053105
- med10: med10delta (deletion, cell growth assay) PMID:27053105
- rhp6: rhp6delta (deletion, cell growth assay) PMID:2184030
- nak1: nak1+ (wild_type, Knockdown, cell growth assay) PMID:12427731; orb3-167 (nucleotide_mutation, Not assayed or wild type, cell growth assay) PMID:8187760
- pof3: pof3delta (deletion, cell growth assay) PMID:37787768; pof3delta (deletion, cell growth assay) PMID:23349636
- spg1: spg1-106 (amino_acid_mutation, Not assayed or wild type, cell growth assay) PMID:23297348
- rad60 (DNA repair protein, SUMO-related Rad60): rad60-1 (unknown, Not assayed or wild type, cell growth assay) PMID:18769921; rad60-E380R (amino_acid_mutation, Not assayed or wild type, cell growth assay) PMID:19363481; rad60-E380R (amino_acid_mutation, Not assayed or wild type, cell growth assay) PMID:27398807
- ccr1: ccr1delta (deletion, microscopy) PMID:25651869
- rbd2: rbd2delta (deletion, cell growth assay) PMID:37787768
- cut9: cut9-665 (amino_acid_mutation, Not assayed or wild type, cell growth assay) PMID:8978689
- tti2: tti2-AID (fusion_or_chimera, Not assayed or wild type, cell growth assay) PMID:34686329; tti2+ (wild_type, Knockdown, cell growth assay) PMID:31748520
- qcr7: qcr7delta (deletion, cell growth assay) PMID:25552606
- myo1: myo1delta (deletion, cell growth assay) PMID:37787768; myo1delta (deletion, cell growth assay) PMID:21850271; myo1delta (deletion, cell growth assay) PMID:27053105; 2 more
- dip1: dip1delta (deletion, cell growth assay) PMID:37787768
- fhl1: fhl1delta (deletion, cell growth assay) PMID:37787768
- rrp8: rrp8delta (deletion, cell growth assay) PMID:37787768
- elg1: elg1delta (deletion, cell growth assay) PMID:37787768
- clr5: clr5delta (deletion, cell growth assay) PMID:37787768
- cyc2: cyc2delta (deletion, cell growth assay) PMID:37787768
- nup45: nup45-GFP (fusion_or_chimera, Not assayed or wild type, cell growth assay) PMID:24637836
- atp11: atp11delta (deletion, cell growth assay) PMID:37787768
- swd22: swd22delta (deletion, cell growth assay) PMID:37787768; swd22delta (deletion, cell growth assay) PMID:41974504
- mcl1 (DNA polymerase alpha accessory factor Mcl1): mcl1-101 (amino_acid_mutation, Not assayed or wild type, cell growth assay) PMID:18493607; mcl1-101 (amino_acid_mutation, Not assayed or wild type, cell growth assay) PMID:15915339; mcl1-1 (partial_amino_acid_deletion, Not assayed or wild type, cell growth assay) PMID:12455694; 3 more
- erp5: erp5delta (deletion, cell growth assay) PMID:37787768
- med31: sep10-412 (unknown, Not assayed or wild type, cell growth assay) PMID:10392445
- cox6: cox6delta (deletion, cell growth assay) PMID:18665268; cox6delta (deletion, cell growth assay) PMID:37164017
- mid2 (septin ring organizing protein): mid2delta (deletion, cell growth assay) PMID:37787768
- bst1: bst1delta (deletion, cell growth assay) PMID:37787768; bst1delta (deletion, microscopy) PMID:25651869; bst1delta (deletion, cell growth assay) PMID:27053105
- mmp1: mmp1delta (deletion, cell growth assay) PMID:37787768
- mus81: mus81delta (deletion, cell growth assay) PMID:29898918; mus81delta (deletion, cell growth assay) PMID:15367656; mus81delta (deletion, cell growth assay) PMID:17307401; 1 more
- top1: top1delta (deletion, cell growth assay) PMID:2827111
- met6: met6delta (deletion, cell growth assay) PMID:37787768; met6delta (deletion, cell growth assay) PMID:27053105
- rps23: rps23delta (deletion, cell growth assay) PMID:37787768
- ubr1: ubr1delta (deletion, cell growth assay) PMID:27053105
- scm3: scm3-deltaCYS" (partial_amino_acid_deletion, Ectopic, cell growth assay) PMID:38084929; scm3-19 (amino_acid_mutation, Not assayed or wild type, cell growth assay) PMID:38084929; scm3-19 (amino_acid_mutation, Not assayed or wild type, cell growth assay) PMID:19217403; 5 more
- paf1: paf1delta (deletion, microscopy) PMID:25651869; paf1delta (deletion, cell growth assay) PMID:37787768
- grx4: grx4delta (deletion, cell growth assay) PMID:25806539; grx4-C172S (amino_acid_mutation, Not assayed or wild type, cell growth assay) PMID:21531205; grx4+ (wild_type, Knockdown, cell growth assay) PMID:21531205
- ppk33: ppk33delta (deletion, cell growth assay) PMID:15821139
- elp4: elp4delta (deletion, cell growth assay) PMID:37787768; elp4delta (deletion, microscopy) PMID:25651869
- cdc14: cdc14-118 (amino_acid_mutation, Not assayed or wild type, cell growth assay) PMID:20805322
- SPOM_SPAC18B11.11 (GTPase-activating protein): SPAC18B11.11delta (deletion, cell growth assay) PMID:37787768
- rae1 (nucleoporin Rae1): GFP-rae1 (fusion_or_chimera, Not assayed or wild type, cell growth assay) PMID:24637836
- prt1: prt1delta (deletion, cell growth assay) PMID:37787768
- gly1 (threonine aldolase Gly1): gly1delta (deletion, microscopy) PMID:25651869
- dss1: dss1delta (deletion, cell growth assay) PMID:15990877
- cdc20: cdc20-ct1 (amino_acid_mutation, Not assayed or wild type, cell growth assay) PMID:22718908; cdc20-ct1-dpb2 (fusion_or_chimera, Not assayed or wild type, cell growth assay) PMID:22718908; cdc20-P287R (amino_acid_mutation, Not assayed or wild type, cell growth assay) PMID:34228709; 2 more
- pal1: pal1delta (deletion, cell growth assay) PMID:21850271; pal1delta (deletion, cell growth assay) PMID:27053105
- vps35: vps35delta (deletion, cell growth assay) PMID:27053105
- SPOM_SPAC1B3.20: SPAC1B3.20delta (deletion, cell growth assay) PMID:25552606
- vps8 (WD repeat-containing protein Vps8): vps8delta (deletion, cell growth assay) PMID:37787768; vps8delta (deletion, cell growth assay) PMID:27053105
- rga5: rga5+ (wild_type, Overexpression, cell growth assay) PMID:11737264
- SPOM_SPBP23A10.17: SPBP23A10.17delta (deletion, cell growth assay) PMID:37787768
- ade10: ade10delta (deletion, cell growth assay) PMID:37787768
- ipk1: ipk1delta (deletion, cell growth assay) PMID:25552606; ipk1delta (deletion, microscopy) PMID:25651869
- pim1: pim1-46 (unknown, Not assayed or wild type, cell growth assay) PMID:12376568
- pot1: pot1delta (deletion, cell growth assay) PMID:21098121
- qcr2: qcr2delta (deletion, cell growth assay) PMID:37787768
- SPOM_SPNCRNA.352: SPNCRNA.352+ (wild_type, Overexpression, cell growth assay) PMID:34984977
- spi1: spi1-G18V (amino_acid_mutation, Overexpression, cell growth assay) PMID:18422602
- mrpl50: mrpl50delta (deletion, cell growth assay) PMID:37787768
- cph1: cph1delta (deletion, cell growth assay) PMID:37787768
- its3: its3-1 (amino_acid_mutation, Not assayed or wild type, cell growth assay) PMID:29975157
- hhp1: hhp1-K40R (amino_acid_mutation, Not assayed or wild type, cell growth assay) PMID:29742018; hhp1-as (amino_acid_mutation, Not assayed or wild type, cell growth assay) PMID:39387272; hhp1delta (deletion, cell growth assay) PMID:15821139; 1 more
- end4: end4delta (deletion, cell growth assay) PMID:27974503; end4delta (deletion, cell growth assay) PMID:15827087
- rps3001: rps3001delta (deletion, cell growth assay) PMID:37787768
- vps1301: vps1301delta (deletion, cell growth assay) PMID:27053105
- efc25: efc25delta (deletion, cell growth assay) PMID:37787768
- cbh1: cbh1delta (deletion, cell growth assay) PMID:37787768
- ncRNA.1343: ncRNA-1343delta (deletion, cell growth assay) PMID:34984977
- hrq1: hrq1-HD (amino_acid_mutation, Overexpression, cell growth assay) PMID:22064477
- prp1: prp1-4 (amino_acid_mutation, Not assayed or wild type, cell growth assay) PMID:27350684
- cbp8: cbp8delta (deletion, cell growth assay) PMID:37787768
- cyp4: cyp4delta (deletion, cell growth assay) PMID:37787768
- ubi2: ubi2delta (deletion, cell growth assay) PMID:37787768
- atp4: atp4delta (deletion, cell growth assay) PMID:37787768
- erf2: erf2delta (deletion, cell growth assay) PMID:27053105
- rps2601: rps2601delta (deletion, cell growth assay) PMID:37787768
- ptf2: ptf2delta (deletion, cell growth assay) PMID:37787768
- cdk9: cdk9deltaC (partial_amino_acid_deletion, Not assayed or wild type, cell growth assay) PMID:22508988; cdk9-T212A (amino_acid_mutation, Not assayed or wild type, cell growth assay) PMID:16428435; cdk9-T212A (amino_acid_mutation, Not assayed or wild type, cell growth assay) PMID:22508988
- rad3: rad3-D2249E (amino_acid_mutation, Not assayed or wild type, cell growth assay) PMID:31332096; rad3-A2217V (amino_acid_mutation, Not assayed or wild type, cell growth assay) PMID:19205745
- loz1: loz1delta (deletion, cell growth assay) PMID:37787768
- ppr7: ppr7delta (deletion, cell growth assay) PMID:37787768; ppr7delta (deletion, cell growth assay) PMID:27053105
- act1: act1-16 (amino_acid_mutation, Not assayed or wild type, cell growth assay) PMID:10371213; act1-67 (amino_acid_mutation, Not assayed or wild type, cell growth assay) PMID:10371213; act1-32 (amino_acid_mutation, Not assayed or wild type, cell growth assay) PMID:10371213; 3 more
- dcr1: dcr1delta (deletion, cell growth assay) PMID:18665268; dcr1delta (deletion, cell growth assay) PMID:27053105; dcr1delta (deletion, cell growth assay) PMID:33511417; 1 more
- ogm4: ogm4delta (deletion, cell growth assay) PMID:37787768
- ppk26: pan302delta (deletion, cell growth assay) PMID:15821139
- sec6102: ssh1delta (deletion, cell growth assay) PMID:37787768
- pom1: pom1delta (deletion, cell growth assay) PMID:37787768
- ura1: ura1delta (deletion, cell growth assay) PMID:37787768
- ppr5: ppr5delta (deletion, cell growth assay) PMID:37787768
- clr6 (class 1 histone deacetylase Clr6): clr6-1 (amino_acid_mutation, Not assayed or wild type, cell growth assay) PMID:17450151; clr6-1 (amino_acid_mutation, Not assayed or wild type, cell growth assay) PMID:11884604
- oca3: oca3delta (deletion, cell growth assay) PMID:25552606
- ckb1: ckb1delta (deletion, cell growth assay) PMID:21850271; ckb1delta (deletion, cell growth assay) PMID:36779416; ckb1::ura4+ (disruption, Null, cell growth assay) PMID:8264625; 1 more
- kin1: kin1delta (deletion, cell growth assay) PMID:37787768; kin1delta (deletion, cell growth assay) PMID:15821139; kin1delta (deletion, cell growth assay) PMID:18665268; 1 more
- ppk6: ppk6delta (deletion, cell growth assay) PMID:15821139
- cpc2: cpc2delta (deletion, cell growth assay) PMID:10805744; cpc2delta (deletion, cell growth assay) PMID:20974849
- cdc15: cdc15-140 (unknown, Not assayed or wild type, microscopy) PMID:22559741; cdc15-287 (amino_acid_mutation, Not assayed or wild type, cell growth assay) PMID:15743909
